Set: Ketogenic Diet Mechanism (Hypothesis)
Species: Homo sapiens
Database: Enrichr library Elsevier Pathway Collection
Set type: genes taking part in a curated pathway
Resource: http://www.transgene.ru/disease-pathways/

Genes (27):
- EIF4E (eukaryotic translation initiation factor 4E)
- UCP2 (uncoupling protein 2)
- KCNK2 (potassium two pore domain channel subfamily K member 2)
- ADORA1 (adenosine A1 receptor)
- STK11 (serine/threonine kinase 11)
- IGF1R (insulin like growth factor 1 receptor)
- INS (insulin)
- PPARA (peroxisome proliferator activated receptor alpha)
- TSC2 (TSC complex subunit 2)
- ADIPOQ (adiponectin, C1Q and collagen domain containing)
- EIF4EBP1 (eukaryotic translation initiation factor 4E binding protein 1)
- TNF (tumor necrosis factor)
- APPL1 (adaptor protein, phosphotyrosine interacting with PH domain and leucine zipper 1)
- AKT1 (AKT serine/threonine kinase 1)
- TSC1 (TSC complex subunit 1)
- ADIPOR1 (adiponectin receptor 1)
- RPS6 (ribosomal protein S6)
- RPS6KB1 (ribosomal protein S6 kinase B1)
- RHEB (Ras homolog, mTORC1 binding)
- PDPK1 (3-phosphoinositide dependent protein kinase 1)
- IL1B (interleukin 1 beta)
- IRS1 (insulin receptor substrate 1)
- IL6 (interleukin 6)
- LEP (leptin)
- PANX1 (pannexin 1)
- PPARGC1A (PPARG coactivator 1 alpha)
- MTOR (mechanistic target of rapamycin kinase)
